# tooth mineralization

Organism: Mus musculus
Source: Gene Ontology annotations
Aspect: biological process
Evidence codes: IEA electronic annotation; IMP mutant phenotype; ISO sequence orthology; ISS sequence or structural similarity

The process in which calcium salts are deposited into calcareous tooth structures such as dental enamel, dentin and cementum.

Genes annotated directly (6):
- Adgrf2 (adhesion G protein-coupled receptor F2): acts upstream of or within, IMP PMID:36929047 | involved in, IEA
- Adgrf4 (adhesion G protein-coupled receptor F4): acts upstream of or within, IMP PMID:36929047 | involved in, IEA
- Amelx (amelogenin, X-linked): involved in, IMP PMID:11406633; IEA
- Col1a1 (collagen, type I, alpha 1): involved in, IEA; ISO
- Enpp1 (ectonucleotide pyrophosphatase/phosphodiesterase 1): involved in, IMP PMID:29533727
- Tspear (thrombospondin type laminin G domain and EAR repeats): involved in, ISS; IEA; ISO

Further genes annotated to more specific terms (22):
Alpl, Amtn, Ank, Cftr, Cnnm4, Fam20a, Fam20c, Fgfr1, Foxo1, Hacd1, Itgb6, Klk4, Msx2, Nectin1, Ppara, Rogdi, Sp7, Stim1, Tbx1, Tcirg1, Wdr72, Wls

Identifier: GO:0034505
Synonyms: tooth calcification
Parent terms: is a biomineral tissue development; is a animal gross anatomical part developmental process; part of odontogenesis
Child terms with annotated genes: enamel mineralization (18); cementum mineralization (7); dentin mineralization (1)
